Organism: Gallus gallus
Source: Gene Ontology annotations
Aspect: biological process
Evidence codes: IBA biological aspect of ancestor; IEA electronic annotation

Genes annotated directly (5):
- CTSB (cathepsin B): involved in, IEA
- MMP13 (matrix metallopeptidase 13): involved in, IBA; IEA
- MMP2 (matrix metallopeptidase 2): involved in, IBA; IEA
- MMP9 (matrix metallopeptidase 9): involved in, IBA; IEA
- MRC2 (mannose receptor C-type 2): involved in, IEA

Genes annotated directly: involved in, IBA (12):
A0A8V0Y120 MMP23A MMP15 MMP10 MMP1 MMP17 MMP28 MMP27 MMP24 MMP11 MMP16 MMP7

GO term: collagen catabolic process
The proteolytic chemical reactions and pathways resulting in the breakdown of collagen in the extracellular matrix, usually carried out by proteases secreted by nearby cells.
Identifier: GO:0030574
Synonyms: collagen breakdown; collagen catabolism; collagen degradation
Parent terms: is a catabolic process; is a collagen metabolic process
